Structure: medulla tangential neuron Mt1
Species: Drosophila melanogaster
Database: Alliance of Genome Resources curated wild-type expression
Description: Neuron with a giant projection that extends along the serpentine layer sending out collaterals that arborize in medulla layers M4 to M9. It is a GABAergic neuron.
Identifier: FBbt:00003837
Synonyms: medullary tangential neuron Mt1; Mt1
Parent terms: is a adult optic lobe neuron; is a medulla tangential neuron; is a adult GABAergic neuron

Genes expressed here (1):
- CG42458 (uncharacterized protein): (adult stage, in situ reporter) PMID:29909983
